# ribosomal large subunit binding

Organism: Danio rerio
Source: Gene Ontology annotations
Aspect: molecular function
Evidence codes: IBA biological aspect of ancestor; IEA electronic annotation; ISS sequence or structural similarity

Binding to a large ribosomal subunit.

Genes annotated directly (5):
- znf574 (zinc finger protein 574): enables, ISS
- mtrfr (mitochondrial translation release factor in rescue): enables, ISS
- ola1 (Obg-like ATPase 1): enables, IEA
- eif6 (eukaryotic translation initiation factor 6): enables, IBA; IEA
- nmd3 (NMD3 ribosome export adaptor): enables, IEA; IBA

Further genes annotated to more specific terms (1):
- malsu1 (mitochondrial assembly of ribosomal large subunit 1)

Identifier: GO:0043023
Parent terms: is a ribosome binding
Child terms with annotated genes: mitochondrial large ribosomal subunit binding (1)
